Disease: autosomal recessive osteopetrosis 6
Species: Homo sapiens
Database: GenCC gene-disease validity submissions
Identifier: MONDO:0012679

Genes (3):
- CLCN7 (Cl-/H+ antiporter 7): supportive (autosomal recessive, Orphanet) PMID:12522560 PMID:20301306
- PLEKHM1 (pleckstrin homology and RUN domain containing M1): limited (autosomal recessive, Ambry Genetics); moderate (autosomal recessive, ClinGen) PMID:17404618 PMID:27777970; supportive (autosomal recessive, Orphanet) PMID:17404618; strong (autosomal recessive, PanelApp Australia) PMID:17404618 PMID:17997709
- TCIRG1 (T cell immune regulator 1, ATPase H+ transporting V0 subunit a3): supportive (autosomal recessive, Orphanet) PMID:24535816 PMID:25829125
